Organism: Homo sapiens
Source: Harmonizome dataset GO Biological Process Annotations 2025
Set type: biological process
Association: gene-biological process associations from curated gene annotations
Measurement: association by literature curation

Genes (14):
- ZC3H12A (zinc finger CCCH-type containing 12A)
- VCP (valosin containing protein)
- HSF1 (heat shock transcription factor 1)
- MAPK13 (mitogen-activated protein kinase 13)
- ZFAND1 (zinc finger AN1-type containing 1)
- DHX36 (DEAH-box helicase 36)
- DAXX (death domain associated protein)
- SLC38A2 (solute carrier family 38 member 2)
- HNRNPA1 (heterogeneous nuclear ribonucleoprotein A1)
- DDX3X (DEAD-box helicase 3 X-linked)
- PPIF (peptidylprolyl isomerase F)
- GSTO1 (glutathione S-transferase omega 1)
- MKNK2 (MAPK interacting serine/threonine kinase 2)
- GSTO2 (glutathione S-transferase omega 2)

Gene set: cellular response to arsenic-containing substance
Any process that results in a change in state or activity of a cell (in terms of movement, secretion, enzyme production, gene expression, etc.) as a result of an arsenic stimulus from compounds containing arsenic, including arsenates, arsenites, and arsenides. (Gene Ontology, GO_0071243)
Link: http://amigo.geneontology.org/amigo/term/GO:0071243
